# G protein-coupled peptide receptor activity

Organism: Drosophila melanogaster
Source: Gene Ontology annotations
Aspect: molecular function
Evidence codes: IBA biological aspect of ancestor; IEA electronic annotation; IPI physical interaction; ISS sequence or structural similarity

Combining with a peptide and transmitting the signal across the membrane by activating an associated G-protein; promotes the exchange of GDP for GTP on the alpha subunit of a heterotrimeric G-protein complex.

Genes annotated directly (11):
- CG13575 (uncharacterized protein): enables, ISS PMID:10908591
- CCHa2-R (CCHamide-2 receptor): enables, IEA
- CG13229 (uncharacterized protein): enables, IEA; IBA
- CCHa1-R (CCHamide-1 receptor): enables, IEA
- mth (methuselah): enables, IPI with sun PMID:15133470; IBA
- SPR (Sex peptide receptor): enables, IPI with SP PMID:18066048; IPI with SP, Mip, Dup99B PMID:20308537; IEA; IBA
- TrissinR (Trissin receptor): enables, IPI with Trissin PMID:21939639; ISS PMID:10908591
- Pdfr (Pigment-dispersing factor receptor): enables, IBA; IEA
- ETHR (ETHR): enables, ISS PMID:10908591
- MsR2 (Myosuppressin receptor 2): enables, IEA; IBA
- MsR1 (Myosuppressin receptor 1): enables, IEA; IBA

Genes annotated directly: enables, IBA (21):
- AstA-R2 (Allatostatin A receptor 2)
- Dh31-R (Diuretic hormone 31 Receptor)
- Dh44-R1 (Diuretic hormone 44 receptor 1)
- Dh44-R2 (Diuretic hormone 44 receptor 2)
- hec (hector)
- Lgr1 (Leucine-rich repeat-containing G protein-coupled receptor 1)
- Lgr3 (Leucine-rich repeat-containing G protein-coupled receptor 3)
- Lgr4 (Leucine-rich repeat-containing G protein-coupled receptor 4)
- mthl10 (methuselah-like 10)
- mthl11 (methuselah-like 11)
- mthl12 (methuselah-like 12)
- mthl13 (methuselah-like 13)
- mthl15 (methuselah-like 15)
- mthl2 (methuselah-like 2)
- mthl3 (methuselah-like 3)
- mthl4 (methuselah-like 4)
- mthl6 (methuselah-like 6)
- mthl7 (methuselah-like 7)
- mthl8 (methuselah-like 8)
- mthl9 (methuselah-like 9)
- rk (rickets)

Further genes annotated to more specific terms (27):
AkhR, AstA-R1, AstC-R1, AstC-R2, CapaR, CCAP-R, CCKLR-17D1, CCKLR-17D3, CG13579, CG13995, CG30340, CG32547, CG33639, CNMaR, CrzR, FMRFaR, Lkr, NPFR, PK1-R, PK2-R1, PK2-R2, Proc-R, RYa-R, SIFaR, sNPF-R,
TkR86C, TkR99D

Identifier: GO:0008528
Synonyms: G protein coupled peptide receptor activity; G-protein coupled peptide receptor activity; peptide receptor activity, G protein coupled; peptide receptor activity, G-protein coupled
Parent terms: is a peptide receptor activity; is a G protein-coupled receptor activity
Child terms with annotated genes: vasopressin receptor activity (1); neuropeptide receptor activity (45); allatostatin receptor activity (5); gastrin receptor activity (2); myosuppressin receptor activity (2); calcitonin family receptor activity (4)
